Disease: hypogonadotropic hypogonadism 23 with or without anosmia
Species: Rattus norvegicus
Database: Rat Genome Database disease ontology annotations
Description: A hypogonadotropic hypogonadism that has material basis in homozygous or compound heterozygous mutation in the LHB gene on chromosome 19q13.
Identifier: DOID:0090091
Synonyms: 46,XY disorder of sex development due to LHB deficiency; 46,XY disorder of sex development due to luteinizing hormone subunit beta deficiency; 46,XY DSD due to LHB deficiency; 46,XY DSD due to luteinizing hormone subunit beta deficiency; fertile eunuch syndrome; HH23
Parent terms: is a autosomal recessive disease; is a hypogonadotropic hypogonadism; is a syndrome; is a eunuchism
Evidence codes: ISO sequence orthology

Genes annotated directly (1):
- Lhb (luteinizing hormone subunit beta): ISO from CTD; ISO from OMIM; ISO from ClinVar PMID:12189497
